Gene set: glial cell growth (GO:0042065)
Species: Drosophila melanogaster
Database: FlyEnrichr library GO Biological Process GeneRIF Predicted zscore
Set type: genes predicted for the term from their co-expression with genes already linked to it

Genes (87):
18w, ab, AGO1, B-H1, bab2, beta-Spec, bowl, Cad96Ca, Cad99C, ci, Cirl, crb, Dab, Dad, dally, Dlish, Dll, dpp, drl, ds, ec, EcR, ed, Egfr, emc,
en, Eph, Ephrin, esn, exd, Fas3, fj, fng, ft, fw, fz2, Gli, grh, grn, hbs, heph, hh, hth, ihog, Inx2, Inx3, Khc-73, kkv, knk, nkd,
noc, Nrg, Nrx-IV, oc, ogre, pan, PlexB, psq, pyd, rn, robo2, rols, salm, sano, sas, sca, sdk, sdt, Sema2b, Ser, shg, sinu, siz, sli, stan,
TBPH, ths, tkv, Toll-7, Tollo, trn, uif, vari, wg, wit, wnd, Wnt5
